# mitochondrial tRNA 5'-end processing

Organism: Aspergillus nidulans FGSC A4
Source: Gene Ontology annotations
Aspect: biological process
Evidence codes: IBA biological aspect of ancestor; IEA electronic annotation

The process in which the 5' end of a pre-tRNA molecule is converted to that of a mature tRNA in the mitochondrion.

Genes annotated directly (2):
- ANIA_02971 (uncharacterized protein): involved in, IEA
- ANIA_10784 (pentatricopeptide repeat protein): involved in, IBA

Identifier: GO:0097745
Parent terms: is a mitochondrial RNA 5'-end processing; is a mitochondrial tRNA processing; is a tRNA 5'-end processing
